Set: Fructose 6-phosphate
Species: Homo sapiens
Database: Harmonizome dataset MW Enzyme Metabolite Associations
Link: https://www.kegg.jp/entry/C00085
Set type: metabolite
Association: protein-metabolite associations from low-throughput or high-throughput metabolomics studies
Measurement: association by data aggregation

Genes (16):
PFKL KHSRP GFPT1 GPI HK3 DDR2 GNPDA1 HK2 PFKFB3 MPI GFPT2 FBP1 PFKP TALDO1 HK1 PFKM
